anaphase bridging WBPhenotype:0001875
Caenorhabditis elegans, WormEnrichr library RNAi Phenotypes WormBase 2018

Set type: genes associated with a phenotype

Genes (69):
- his-27 (Histone H3)
- dpy-28 (Condensin complex subunit 1)
- his-4 (Histone H2B 2)
- sur-6 (Serine/threonine-protein phosphatase 2A regulatory subunit sur-6)
- drh-3 (Helicase ATP-binding domain-containing protein)
- his-33 (Histone H2A)
- smc-4 (Structural maintenance of chromosomes protein 4)
- his-30 (Histone H2A)
- his-61 (Histone H2A)
- capg-1 (Condensin complex subunit capg-1)
- his-9 (Histone H3)
- mix-1 (Mitotic chromosome and X-chromosome-associated protein mix-1)
- his-13 (Histone H3)
- his-22 (Histone H2B 2)
- his-28 (Histone H4)
- his-45 (Histone H3)
- M106.8 (MARVEL domain-containing protein)
- his-64 (Histone H4)
- his-42 (Histone H3)
- ego-1 (RNA-directed RNA polymerase)
- his-54 (Histone H2B 2)
- his-25 (Histone H3)
- knl-1 (Outer kinetochore KNL1 complex subunit knl-1)
- his-46 (Histone H4)
- his-43 (Histone H2A)
- VM106R.1 (BTB domain-containing protein)
- his-12 (Histone H2A)
- capg-2 (CAP-G condensin subunit)
- chk-1 (Serine/threonine-protein kinase chk-1)
- his-59 (Histone H3)
- kle-2 (Condensin-2 complex subunit kle-2)
- his-44 (Histone H2B 1)
- gmn-1 (Geminin homolog)
- his-38 (Histone H4)
- his-68 (Histone H2A)
- his-57 (Histone H2A)
- sep-1 (Separin homolog sep-1)
- his-50 (Histone H4)
- air-1 (Aurora kinase)
- his-20 (Histone H2B 2)
- gid-7 (CTLH domain-containing protein;WD_REPEATS_REGION domain-containing protein)
- his-56 (Histone H4)
- his-52 (Histone H2B 2)
- ekl-1 (Tudor domain-containing protein)
- air-2 (Aurora/IPL1-related protein kinase 2)
- his-5 (Histone H4)
- his-40 (Histone H3)
- his-65 (Histone H2A)
- car-1 (Protein LSM14 homolog car-1)
- his-49 (Histone H3)
- san-1 (BUB1 N-terminal domain-containing protein)
- dpy-26 (Condensin complex subunit dpy-26)
- his-18 (Histone H4)
- his-47 (Histone H2A)
- his-16 (Histone H2A)
- rack-1 (Small ribosomal subunit protein RACK1)
- klp-19 (Kinesin-like protein klp-19)
- his-11 (Histone H2B 1)
- his-34 (Histone H2B 1)
- his-26 (Histone H4)
- mdf-1 (uncharacterized protein)
- mbk-2 (Dual specificity tyrosine-phosphorylation-regulated kinase mbk-2)
- hcp-6 (Condensin-2 complex subunit hcp-6)
- his-32 (Histone H3)
- csr-1 (Piwi domain-containing protein)
- his-60 (Histone H4)
- his-15 (Histone H2B 1)
- cdl-1 (Histone RNA hairpin-binding protein)
- his-29 (Histone H2B 1)
